Organism: Drosophila melanogaster
Source: FlyBase phenotype annotations (phenotypic class, or the anatomical structure affected)
Aspect: phenotypic class

Genes whose perturbation gives this phenotype (19):
- arr (arrow): arr<2> (somatic clone) PMID:14660542
- Bre1 (Bre1): Bre1<01640> PMID:15691768
- eyg (eyegone): eyg<P20MD1> (somatic clone) PMID:14702038
- ft (fat): ft<422> (somatic clone) PMID:16996265
- hpo (hippo): hpo<KC202> (somatic clone) PMID:14502294; hpo<KC203> PMID:14502294; hpo<KS240> PMID:14502294; 1 more
- l(2)gl (lethal (2) giant larvae): l(2)gl<4> (somatic clone) PMID:16753569
- Lam (Lamin): Lam<14> PMID:15996653
- Lk6 (Lk6 kinase): Lk6<unspecified> (somatic clone) PMID:15649360
- Med (Medea): Med<24> (somatic clone) PMID:16256740; Med<26> (somatic clone) PMID:16256740
- Myc (Myc): Myc<αTub84B.PBb> (somatic clone) PMID:20627080
- pAbp (poly(A) binding protein): pAbp<k10109> (dominant) PMID:14729960
- PNUTS (Phosphatase 1 nuclear targeting subunit): PNUTS<13B> PMID:24204300
- pygo (pygopus): pygo<S28> (somatic clone) PMID:14660542
- Rbf (Retinoblastoma-family protein): Rbf<15aΔ> (pupal stage, somatic clone) PMID:19744473
- scrib (scribble): scrib<1> (somatic clone) PMID:16753569
- shot (short stop): shot<H.3.2> (somatic clone) PMID:34278244
- so (sine oculis): so<3> (somatic clone) PMID:16125693; so<1> (somatic clone) PMID:16125693
- Tif-IA (Tif-IA): Tif-IA<KG06857> PMID:18086911
- Vps25 (Vacuolar protein sorting 25): Vps25<N55> (cell non-autonomous, somatic clone) PMID:16611691; Vps25<K2> (cell non-autonomous, somatic clone) PMID:16611691

Further genes annotated to more specific terms (16):
- Archease (archease)
- Atg18a (Autophagy-related 18a)
- BHD (Birt-Hogg-Dube)
- Dcr-1 (Dicer-1)
- Dis3 (Dis3)
- InR (Insulin-like receptor)
- jub (Ajuba LIM protein)
- ovo (ovo)
- Pten (Phosphatase and tensin homolog)
- Rab5 (Rab5)
- Rtca (RNA 3'-terminal phosphate cyclase)
- Torsin (torsin)
- Wdr24 (WD repeat domain 24)
- wnd (wallenda)
- wts (warts)
- Xbp1 (X box binding protein-1)

Phenotype: abnormal cell growth
Phenotype that is any abnormality in cell growth (GO:0016049). 'cell growth' is defined as: 'The process in which a cell irreversibly increases in size over time by accretion and biosynthetic production of matter similar to that already present.'
Identifier: FBcv:0000427
Synonyms: cell growth defective
Parent terms: is a phenotype
Child terms with annotated genes: increased cell growth rate (5); decreased cell growth rate (13)
